Organism: Homo sapiens
Source: Harmonizome dataset PFOCR Pathway Figure Associations 2024
Set type: pathway
Association: protein-pathway associations extracted from figures in published literature
Measurement: association by literature curation

Genes (11):
- NFKB1 (nuclear factor kappa B subunit 1)
- CHUK (component of inhibitor of nuclear factor kappa B kinase complex)
- IKBKB (inhibitor of nuclear factor kappa B kinase subunit beta)
- RELA (RELA proto-oncogene, NF-kB subunit)
- MAP3K8 (mitogen-activated protein kinase kinase kinase 8)
- NFKBIA (NFKB inhibitor alpha)
- HDAC1 (histone deacetylase 1)
- REL (REL proto-oncogene, NF-kB subunit)
- RELB (RELB proto-oncogene, NF-kB subunit)
- EP300 (EP300 lysine acetyltransferase)
- TNIP2 (TNFAIP3 interacting protein 2)

Gene set: PMC10454149__F3
MiRNA-146a—A Key Player in Immunity and Diseases (Pathway Figure Optical Character Recognition, )
Study: PMC10454149
Link: https://pfocr.wikipathways.org/figures/PMC10454149__F3.html
